Microcalcification
Homo sapiens, DisGeNET, curated associations

UMLS: C0521174
Class: Pathologic Function

Associated genes (42):
- AHSG (alpha 2-HS glycoprotein): score 0.30; CTD; 1 papers
- ALPL (alkaline phosphatase, biomineralization associated): score 0.30; CTD; 1 papers
- BGLAP (bone gamma-carboxyglutamate protein): score 0.30; CTD; 1 papers
- C6 (complement C6): score 0.30; CTD; 1 papers
- CASP3 (caspase 3): score 0.30; CTD; 1 papers
- COL1A1 (collagen type I alpha 1 chain): score 0.30; CTD; 1 papers
- DMD (dystrophin): score 0.30; CTD; 1 papers
- EPO (erythropoietin): score 0.30; CTD; 1 papers
- FCGR1A (Fc gamma receptor Ia): score 0.30; CTD; 1 papers
- GALNT3 (polypeptide N-acetylgalactosaminyltransferase 3): score 0.30; CTD; 1 papers
- IL1B (interleukin 1 beta): score 0.30; CTD; 1 papers
- IL18 (interleukin 18): score 0.30; CTD; 1 papers
- ITGB1 (integrin subunit beta 1): score 0.30; CTD; 1 papers
- ITGB2 (integrin subunit beta 2): score 0.30; CTD; 1 papers
- JAK2 (Janus kinase 2): score 0.30; CTD; 1 papers
- LCN2 (lipocalin 2): score 0.30; CTD; 1 papers
- LSP1 (lymphocyte specific protein 1): score 0.30; CTD; 1 papers
- MMP2 (matrix metallopeptidase 2): score 0.30; CTD; 2 papers
- MMP9 (matrix metallopeptidase 9): score 0.30; CTD; 2 papers
- NOTCH1 (notch receptor 1): score 0.30; CTD; 1 papers
- PDGFB (platelet derived growth factor subunit B): score 0.30; CTD; 1 papers
- PDGFRB (platelet derived growth factor receptor beta): score 0.30; CTD; 1 papers
- POMC (proopiomelanocortin): score 0.30; CTD; 1 papers
- PTPN6 (protein tyrosine phosphatase non-receptor type 6): score 0.30; CTD; 1 papers
- CCL2 (C-C motif chemokine ligand 2): score 0.30; CTD; 2 papers
- SLC20A2 (solute carrier family 20 member 2): score 0.30; CTD; 1 papers
- SNAI2 (snail family transcriptional repressor 2): score 0.30; CTD; 1 papers
- SPN (sialophorin): score 0.30; CTD; 1 papers
- SPP1 (secreted phosphoprotein 1): score 0.30; CTD; 2 papers
- TGFB1 (transforming growth factor beta 1): score 0.30; CTD; 1 papers
- TIMP1 (TIMP metallopeptidase inhibitor 1): score 0.30; CTD; 1 papers
- TIMP2 (TIMP metallopeptidase inhibitor 2): score 0.30; CTD; 1 papers
- TP53 (tumor protein p53): score 0.30; CTD; 1 papers
- FGF23 (fibroblast growth factor 23): score 0.30; CTD; 1 papers
- XPR1 (xenotropic and polytropic retrovirus receptor 1): score 0.30; CTD; 1 papers
- SLC22A6 (solute carrier family 22 member 6): score 0.30; CTD; 1 papers
- KL (klotho): score 0.30; CTD; 1 papers
- LY86 (lymphocyte antigen 86): score 0.30; CTD; 1 papers
- RIPK3 (receptor interacting serine/threonine kinase 3): score 0.30; CTD; 1 papers
- PYCARD (PYD and CARD domain containing): score 0.30; CTD; 1 papers
- CTC1 (CST telomere replication complex component 1): score 0.30; CTD; 1 papers
- COL18A1 (collagen type XVIII alpha 1 chain): score 0.30; CTD; 1 papers
